Organism: Candidozyma auris
Source: Gene Ontology annotations
Aspect: biological process
Evidence codes: IEA electronic annotation

Genes annotated directly: acts upstream of or within, IEA (14):
B9J08_000855, CJI97_000038, CJI97_005229, CJI97_004698, CJI97_003444, CJI97_002263, CJI97_002264, B9J08_002085, CJI97_001324, CJI97_000873, CJI97_005228, CJI97_004027, CJI97_003443, B9J08_004401

GO term: nucleosome assembly
The aggregation, arrangement and bonding together of a nucleosome, the beadlike structural units of eukaryotic chromatin composed of histones and DNA.
Identifier: GO:0006334
Synonyms: nucleosome modeling
Parent terms: is a nucleosome organization; is a protein-DNA complex assembly; part of chromatin organization
